# congenital myopathy 1B

Organism: Caenorhabditis elegans
Source: Alliance of Genome Resources disease annotations
Evidence codes: IEA electronic annotation

A congenital myopathy that is characterized by multiple areas of reduced mitochondrial oxidative activity running along a limited extent of the longitudinal axis of the muscle fiber, so-called 'minicores' and that has material basis in homozygous or compound heterozygous mutation in the RYR1 gene on chromosome 19q13. Multiminocore disease is broadly classified into four groups: classic form, moderate form with hand involvement, antenatal form with arthrogryposis multiplex congenita, and ophthalmoplegic form.

Associated genes (1):
- unc-68 (Ryanodine receptor): implicated via orthology, IEA based on Ryr1 (Mmu); IEA based on RYR1 (Hsa)

Identifier: DOID:0080991
Synonyms: autosomal recessive congenital myopathy 1B; CMYO1B; CMYP1B; CONGENITAL MULTICORE MYOPATHY WITH EXTERNAL OPHTHALMOPLEGIA; minicore disease; minicore myopathy
Parent terms: is a congenital myopathy; is a congenital structural myopathy; is a ophthalmoplegia
